Organism: Homo sapiens
Source: Harmonizome dataset Biocarta Pathways
Set type: pathway
Association: protein-pathway associations from curated pathways
Measurement: association by literature curation

Genes (26):
- GNAS (GNAS complex locus)
- PRKAR2B (protein kinase cAMP-dependent type II regulatory subunit beta)
- PPP3CC (protein phosphatase 3 catalytic subunit gamma)
- GNGT1 (G protein subunit gamma transducin 1)
- PPP3CB (protein phosphatase 3 catalytic subunit beta)
- PRKCA (protein kinase C alpha)
- HRAS (HRas proto-oncogene, GTPase)
- PRKAR2A (protein kinase cAMP-dependent type II regulatory subunit alpha)
- PRKCB (protein kinase C beta)
- RAF1 (Raf-1 proto-oncogene, serine/threonine kinase)
- RPS6KA3 (ribosomal protein S6 kinase A3)
- MAP2K1 (mitogen-activated protein kinase kinase 1)
- PPP3CA (protein phosphatase 3 catalytic subunit alpha)
- GNAQ (G protein subunit alpha q)
- PRKAR1B (protein kinase cAMP-dependent type I regulatory subunit beta)
- PLCG1 (phospholipase C gamma 1)
- ELK1 (ETS transcription factor ELK1)
- PRKAR1A (protein kinase cAMP-dependent type I regulatory subunit alpha)
- GNAI1 (G protein subunit alpha i1)
- NFATC1 (nuclear factor of activated T cells 1)
- GNB1 (G protein subunit beta 1)
- CAMK2B (calcium/calmodulin dependent protein kinase II beta)
- PRKACG (protein kinase cAMP-activated catalytic subunit gamma)
- CREB1 (cAMP responsive element binding protein 1)
- MAPK3 (mitogen-activated protein kinase 3)
- PRKACB (protein kinase cAMP-activated catalytic subunit beta)

Gene set: signaling pathway from g-protein families
Link: http://cgap.nci.nih.gov/Pathways/BioCarta/h_gpcrPathway
